Organism: Rattus norvegicus
Source: miEAA, GO Annotations indirect mature

microRNAs (5):
rno-miR-29a-3p, rno-miR-199a-5p, rno-miR-181c-5p, rno-miR-542-3p, rno-miR-27a-3p

microRNA set: defense response to bacterium (GO:0042742)
